ovarian cyst
Homo sapiens, Harmonizome dataset HPO Gene-Disease Associations

Ovarian cysts are small fluid-filled sacs that develop in a woman's ovaries. (BRENDA Tissue and Enzyme Source Ontology, BTO_0005122)

Link: http://compbio.charite.de/hpoweb/showterm?id=HP:0000138
Set type: phenotype
Association: gene-phenotype associations by mapping disease genes to disease phenotypes
Measurement: association by data aggregation

Genes (74):
DMRT2, TBL2, BBS1, IFT27, PSMC3IP, SOX3, INSR, NSDHL, AKT1, MKS1, NR5A1, ALMS1, NR0B1, BSCL2, STK11, BBS2, GTF2IRD1, CYP19A1, LARS2, PTEN, BBIP1, SDCCAG8, ELN, OFD1, PPP1R3A,
SDHC, MAP3K1, PPARG, CEP290, MSX1, DMRT1, BBS5, SRY, MKKS, GTF2I, KLLN, BBS10, HARS2, RFC2, NPHP1, PIK3CA, GNAS, SDHD, LZTFL1, FOS, BBS12, LMNA, CLPP, ATM, TRIM32,
BBS9, CLIP2, BMP15, BBS4, WDPCP, TTC8, AGPAT2, BAZ1B, SOX9, POR, DHH, BBS7, SDHB, FSHR, CAV1, CBX2, HNF1A, HSD17B4, ANTXR2, PTCH1, PLG, ARL6, AKT2, LIMK1
